Compound: .beta.-Adenosine
Species: Homo sapiens
Database: DSigDB
Evidence: text mining of abstracts

Genes named with it (33):
- ABCA1 (ATP binding cassette subfamily A member 1): PMID 22186894, 18955270, 24569499, 22063920, 21858697, 23647065
- ACIN1 (apoptotic chromatin condensation inducer 1): PMID 23057965, 22298379, 19804830, 19958787, 20211657, 23041538
- ACP2 (acid phosphatase 2, lysosomal): PMID 22486652, 24143980, 20158474, 20371771, 24024783
- ADA (adenosine deaminase): PMID 20603099, 21149610, 23972005, 23987157, 22797560
- ADCY5 (adenylate cyclase 5): PMID 22850613, 24398424, 24398424, 23840883, 22505646
- ADCY8 (adenylate cyclase 8): PMID 22850613, 24276219, 23840883, 21731559, 23450392, 22505646
- ADORA2B (adenosine A2b receptor): PMID 23564110, 24164628, 23469532, 20002525, 23867769, 21950736
- ALDH7A1 (aldehyde dehydrogenase 7 family member A1): PMID 20493887, 23342095, 23986226, 24813785, 23666855
- APRT (adenine phosphoribosyltransferase): PMID 24777701, 19913503, 24419613, 21918105, 20305786, 23793938
- ATP1B1 (ATPase Na+/K+ transporting subunit beta 1): PMID 20179345, 23266955, 20305786, 22687618, 23276796
- ATP8A2 (ATPase phospholipid transporting 8A2): PMID 20974856, 24563543, 22674620, 22583056, 24901171, 22622011
- AURKB (aurora kinase B): PMID 22391309, 21730325, 24453221, 20135346, 21986313, 20107504
- BDNF-AS (BDNF antisense RNA): PMID 21525862, 20842321, 20603099, 19914342, 21969376, 24845382
- CASP3 (caspase 3): PMID 22983628, 20523339, 21235574, 21858697, 21215312, 24813785
- DDR2 (discoidin domain receptor tyrosine kinase 2): PMID 24143980, 19858259, 20646192, 23987157, 22498765, 24015261
- DHFR (dihydrofolate reductase): PMID 20523339, 23548125, 20706666, 24374752, 20573988, 22061660
- GJA1 (gap junction protein alpha 1): PMID 20964598, 20964598, 21093098, 20016202, 20016202
- IGKV2D-29 (immunoglobulin kappa variable 2D-29): PMID 24361595, 20599826, 24164628, 21964253, 23469532, 21816123
- IL6 (interleukin 6): PMID 22051279, 23469098, 23469098, 24845382, 24845382, 20545555
- INS (insulin): PMID 20350347, 23450392, 25003603, 23453966, 20540435, 21368653
- LDHA (lactate dehydrogenase A): PMID 24374752, 20930592, 22901528, 22374449, 23315335
- MAPK3 (mitogen-activated protein kinase 3): PMID 20930592, 19852993, 20518705, 23647065, 22687285
- OPTN (optineurin): PMID 19766323, 21646447, 21646447, 23266380, 20689344
- P2RY2 (purinergic receptor P2Y2): PMID 20964598, 21585621, 24116708, 24116708, 23469098, 23269209
- PDE1B (phosphodiesterase 1B): PMID 21208156, 20519855, 20519855, 20493887, 23986226, 23986226
- PDE4A (phosphodiesterase 4A): PMID 22554769, 24597921, 24705027, 22807343, 24813785, 23666855
- POMC (proopiomelanocortin): PMID 20371771, 21356522, 21616121, 21616121, 21616121
- PPP1R1B (protein phosphatase 1 regulatory inhibitor subunit 1B): PMID 24305809, 20720111, 19782104, 19852993, 22971543
- PRDX2 (peroxiredoxin 2): PMID 22164854, 19782748, 22906537, 23548613, 24578342
- REG3A (regenerating family member 3 alpha): PMID 23922219, 24798880, 23077101, 21882189, 21882189, 20395005
- SLC25A20 (solute carrier family 25 member 20): PMID 23747410, 23261865, 23041538, 22728090, 20573894, 24271058
- TNF (tumor necrosis factor): PMID 20056284, 20545555, 19766323, 19909990, 20868668, 22231731
- WDTC1 (WD and tetratricopeptide repeats 1): PMID 22674620, 21585621, 24777701, 24419613, 21376057
